regulation of DNA-templated transcription
Rattus norvegicus, Gene Ontology annotations

Any process that modulates the frequency, rate or extent of cellular DNA-templated transcription.

Identifier: GO:0006355
Synonyms: regulation of cellular transcription, DNA-dependent; regulation of transcription, DNA-dependent; regulation of transcription, DNA-templated
Parent terms: is a regulation of gene expression; is a regulation of RNA biosynthetic process
Regulates: regulates DNA-templated transcription
Child terms with annotated genes: regulation of transcription by galactose (1); regulation of transcription by RNA polymerase I (38); regulation of transcription by RNA polymerase II (2303); regulation of transcription by RNA polymerase III (28); regulation of mating-type specific transcription, DNA-templated (1); regulation of DNA-templated transcription elongation (78); negative regulation of DNA-templated transcription (1339); positive regulation of DNA-templated transcription (1692); carbon catabolite regulation of transcription (7); regulation of transcription by glucose (11); regulation of piRNA transcription (1); regulation of lncRNA transcription (2); regulation of miRNA transcription (81); regulation of mitochondrial transcription (10); regulation of DNA-templated transcription initiation (70)
Aspect: biological process
Further genes annotated only to more specific terms: 1769
Evidence codes: IBA biological aspect of ancestor; IDA direct assay; IEA electronic annotation; IMP mutant phenotype; ISO sequence orthology; ISS sequence or structural similarity; NAS non-traceable author statement; TAS traceable author statement

Genes annotated directly (76):
- Jund (JunD proto-oncogene, AP-1 transcription factor subunit): involved in, IDA PMID:12105216; IEA
- Hbp1 (HMG-box transcription factor 1): involved in, NAS PMID:7937077; IEA
- Foxd3 (forkhead box D3): involved in, TAS PMID:7683413; IEA
- Hif1a (hypoxia inducible factor 1 subunit alpha): acts upstream of or within, ISO | involved in, TAS PMID:12388599; IEA; ISO
- Mxi1 (MAX interactor 1, dimerization protein): involved in, IDA PMID:11498788
- Max (MYC associated transcriptional regulator X): acts upstream of or within, ISO | involved in, IMP PMID:17341548
- Neurog3 (neurogenin 3): involved in, IDA PMID:9130143
- Hmga2 (high mobility group AT-hook 2): involved in, IEA; ISS; IBA; ISO
- Nr2f2 (nuclear receptor subfamily 2, group F, member 2): involved in, IMP PMID:12777384; IEA
- Foxa2 (forkhead box A2): acts upstream of or within, ISO | involved in, IDA PMID:11562369; IEA
- Elf1 (E74 like ETS transcription factor 1): involved in, IMP PMID:11210123; IEA
- Aebp1 (AE binding protein 1): acts upstream of or within, ISO | involved in, IBA; IEA
- Arrb1 (arrestin, beta 1): involved in, IDA PMID:11742073
- Gcm1 (glial cells missing transcription factor 1): acts upstream of or within, ISO | involved in, TAS PMID:9770492; IEA
- Isl1 (ISL LIM homeobox 1): involved in, IDA PMID:7759514; IEA
- Nab2 (Ngfi-A binding protein 2): acts upstream of or within, ISO | involved in, IEA; IBA
- Tle3 (TLE family member 3, transcriptional corepressor): involved in, IDA PMID:10800926; IEA
- Yy1 (YY1 transcription factor): acts upstream of or within, ISO | involved in, IDA PMID:11487577
- Sox10 (SRY-box transcription factor 10): involved in, IDA PMID:9412504
- Pou3f2 (POU class 3 homeobox 2): involved in, IDA PMID:9196379; IEA
- Lrp6 (LDL receptor related protein 6): involved in, IMP PMID:18006602
- Zbtb7a (zinc finger and BTB domain containing 7A): involved in, IDA PMID:10477728
- Myc (MYC proto-oncogene, bHLH transcription factor): acts upstream of or within, ISO | involved in, TAS PMID:11687580; IDA PMID:11799123; IMP PMID:17341548; IEA; 1 more
- Clock (clock circadian regulator): acts upstream of or within, ISO | involved in, IEA; ISS; ISO
- Mcm7 (minichromosome maintenance complex component 7): involved in, TAS PMID:12677008
- Ppara (peroxisome proliferator activated receptor alpha): involved in, IDA PMID:12189208; IEA
- Rxra (retinoid X receptor alpha): acts upstream of or within, ISO | involved in, IDA PMID:12105223; IEA
- Ddit3 (DNA-damage inducible transcript 3): acts upstream of or within, ISO | involved in, IDA PMID:11158311; IMP PMID:15829559; IEA; ISO
- Carm1 (coactivator-associated arginine methyltransferase 1): acts upstream of or within, ISO | involved in, IBA
- Foxc2 (forkhead box C2): involved in, TAS PMID:7683413; IEA
- Gata1 (GATA binding protein 1): involved in, TAS PMID:7957872; IEA
- Usf1 (upstream transcription factor 1): involved in, IDA PMID:12200434
- Lyl1 (LYL1, basic helix-loop-helix family member): involved in, ISS; IEA; ISO
- Ptf1a (pancreas associated transcription factor 1a): acts upstream of or within, ISO | involved in, IDA PMID:2788241; IEA; ISO
- Atf4 (activating transcription factor 4): acts upstream of or within, ISO | involved in, IEA; ISS; ISO
- Pitx1 (paired-like homeodomain 1): involved in, IMP PMID:12223489; IEA
- Crem (cAMP responsive element modulator): involved in, IMP PMID:7809053; IEA; ISO
- Hsf1 (heat shock transcription factor 1): involved in, TAS PMID:10959483; IEA
- Gata4 (GATA binding protein 4): acts upstream of or within, ISO | involved in, IDA PMID:11827958; IEA
- Nsd2 (nuclear receptor binding SET domain protein 2): acts upstream of or within, ISO | involved in, IBA
- Hes2 (hes family bHLH transcription factor 2): involved in, TAS PMID:8354270; IEA
- Nab1 (Ngfi-A binding protein 1): acts upstream of or within, ISO | involved in, IEA; IBA
- Pou5f1 (POU class 5 homeobox 1): acts upstream of or within, ISO | involved in, IDA PMID:9196379; IEA; ISO
- Vhl (von Hippel-Lindau tumor suppressor): involved in, IDA PMID:1966765; IBA; ISO
- Adora2a (adenosine A2a receptor): involved in, IDA PMID:12189203
- Slc39a8 (solute carrier family 39 member 8): acts upstream of, ISS; ISO
- Crebbp (CREB binding lysine acetyltransferase): acts upstream of or within, ISO | involved in, IDA PMID:14567501; IEA; ISO
- Zfp422 (zinc finger protein 422): involved in, NAS PMID:14706453
- Irf1 (interferon regulatory factor 1): involved in, TAS PMID:2342469; IEA
- Stat5b (signal transducer and activator of transcription 5B): involved in, IDA PMID:11562369; IEA
- Cdc5l (cell division cycle 5-like): involved in, TAS PMID:11884640
- Wt1 (WT1 transcription factor): acts upstream of or within, ISO | involved in, IEA; ISS
- Pou3f1 (POU class 3 homeobox 1): involved in, TAS PMID:12451123; IDA PMID:9196379; IEA
- Nkx2-1 (NK2 homeobox 1): acts upstream of or within, ISO | involved in, IDA PMID:18395010; IEA; ISO
- Mapk8 (mitogen-activated protein kinase 8): involved in, IDA PMID:12011047
- Pdx1 (pancreatic and duodenal homeobox 1): involved in, TAS PMID:11687580; IEA
- Foxa3 (forkhead box A3): acts upstream of or within, ISO | involved in, IDA PMID:12000309; IEA
- E2f5 (E2F transcription factor 5): acts upstream of or within, ISO | involved in, TAS PMID:8589754; IEA
- Zhx1 (zinc fingers and homeoboxes 1): involved in, IDA PMID:12062805
- Pou2f2 (POU class 2 homeobox 2): acts upstream of or within, ISO | involved in, IDA PMID:9196379; IEA
- Stat5a (signal transducer and activator of transcription 5A): involved in, TAS PMID:8584036; IEA
- Xbp1 (X-box binding protein 1): involved in, TAS PMID:15171721; IEA
- Cebpa (CCAAT/enhancer binding protein alpha): involved in, IDA PMID:20176812; IEA
- Pias2 (protein inhibitor of activated STAT, 2): involved in, IDA PMID:11117529
- Grm5 (glutamate metabotropic receptor 5): involved in, IDA PMID:12189203
- Bmal1 (basic helix-loop-helix ARNT like 1): acts upstream of or within, ISO | involved in, IEA; ISS; ISO
- Ppargc1a (PPARG coactivator 1 alpha): acts upstream of or within, ISO | involved in, ISS; ISO
- Pax8 (paired box 8): involved in, IMP PMID:11145590; IEA
- Sp1 (Sp1 transcription factor): acts upstream of or within, ISO | involved in, ISS; IEA; ISO
- Zbtb24 (zinc finger and BTB domain containing 24): involved in, NAS PMID:15526281
- E2f1 (E2F transcription factor 1): acts upstream of or within, ISO | involved in, IEA; ISS; ISO
- Ahr (aryl hydrocarbon receptor): involved in, IDA PMID:7812217; IEA; ISO
- Daxx (death-domain associated protein): acts upstream of or within, ISO | involved in, IBA
- Hsf2 (heat shock transcription factor 2): involved in, NAS PMID:11121583; IEA
- Tfec (transcription factor EC): involved in, IDA PMID:8336698; IEA
- Atp1b4 (ATPase Na+/K+ transporting family member beta 4): involved in, ISS; IBA; ISO

Genes annotated directly: involved in, IEA (830):
1700020N01Rikl, 2010315B03Rikl, 2610008E11Rikl, 4930522L14Rikl, AABR07001923.1, AABR07028805.1, Abt1, Ago2, Ahdc1, Ahrr, Alx1, Alx3, Alx4, Arid1a, Arid1b, Arid2, Arid3b, Arid3c, Arid4a, Arid5a, Arid5b, Arnt, Arx, Asxl1, Asxl2,
Asxl3, Atf1, Atf3, Atf6, Atf6b, Atoh7, Atxn1, Atxn1l, Aurkc, Barhl1, Barhl2, Barx1, Barx2, Batf, Batf2, Batf3, Bhlhe40, Bhlhe41, Bmal2, Bmyc, Bsx, Camta1, Camta2, Casz1, Cbfa2t2,
Cbfa2t3, Cbfb, Cdca7, Cdca7l, Cdx1, Cdx2, Cdx4, Cebpd, Cebpe, Ciita, Cited1, Cited2, Cited4, Cnot2, Cnot3, Creb3, Creb3l1, Creb3l2, Creb3l3, Creb3l4, Creb5, Crebrf, Crebzf, Ctr9, Cux1,
Dbp, Dbx1, Dbx2, Dlx3, Dlx4, Dlx6, Dmbx1, Dmrt1, Dmrt2, Dmrt3, Dmrta1, Dmrta2, Dmrtb1, Dmrtc2, Dmtf1l2, Drgx, E2f6, E2f8, Ebf2, Ebf3, Ehf, Elf2, Elf4, Elf5, Elk4,
Eloa, Emsy, Emx1, Emx2, En1, En2, ENSRNOG00000063156, ENSRNOG00000065526, ENSRNOG00000068204, ENSRNOG00000068353, ENSRNOG00000069512, ENSRNOG00000070301, Eomes, Ep300, Epas1, Erf, Erfl, Erg, Esr2, Esx1, Ets1, Ets2, Etv1, Etv2, Etv3,
Etv3l, Etv4, Etv5, Evx1, Evx2, Ewsr1, Fev, Fosb, Fosl1, Fosl2, Foxa1, Foxb1, Foxb2, Foxd1, Foxd2, Foxd4, Foxe1, Foxe3, Foxf1, Foxf2, Foxg1, Foxh1, Foxi1, Foxi2, Foxi3,
Foxj1, Foxj2, Foxj3, Foxk1, Foxk2, Foxl2, Foxl3, Foxn1, Foxo6, Foxp1, Foxp2, Foxp3, Foxp4, Foxq1, Foxr1, Foxr2, Foxs1, Fubp1, Fubp3, Fusl1, Gabpa, Gata2, Gata3, Gata6, Gatad1,
Gatad2b, Gbx1, Gbx2, Gcm2, Giot1, Gsc, Gsx1, Gsx2, Gtf2e1, Gtf2e2, Gtf2h3, Gtf2ird1, Gtf2ird2, Helt, Hes1, Hes3, Hes5, Hes6, Hes7, Hesx1, Hey1, Hey2, Heyl, Hhex, Hif3a,
Hira, Hivep3, Hlf, Hlx, Hmx1, Hmx2, Hmx3, Hnf4g, Hnrnpk, Hoxa1, Hoxa10, Hoxa11, Hoxa13, Hoxa2, Hoxa3, Hoxa4, Hoxa5, Hoxa7, Hoxa9, Hoxb1, Hoxb13, Hoxb2, Hoxb3, Hoxb4, Hoxb7,
Hoxb8, Hoxb9, Hoxc10, Hoxc11, Hoxc12, Hoxc13, Hoxc4, Hoxc5, Hoxc6, Hoxc8, Hoxc9, Hoxd1, Hoxd10, Hoxd11, Hoxd12, Hoxd13, Hoxd3, Hoxd4, Hoxd8, Hoxd9, Hsf3, Hsf4, Hsf5, Hsfy2, Ikzf2,
Ikzf4, Ino80, Insm2, Irf3, Irf4, Irf5, Irf6, Irf7, Irf8, Irf9, Irx1, Irx2, Irx3, Irx4, Irx5, Irx6, Isl2, Isx, Itgb3bp, Jarid2, Jdp2, Kat2b, Kat5, Kat8, Kdm1a,
Kdm4a, Kdm4b, Kdm4c, Kdm5a, Kdm5c, Khsrp, Kmt2a, Kmt2b, Kmt2c, Krabd3, L3mbtl1, L3mbtl2, L3mbtl3, L3mbtl4, Lbh, Lhx1, Lhx2, Lhx4, Lhx5, Lhx6, Lhx8, Lhx9, Lin52, Lmx1a, LOC100909998,
LOC102546572, LOC102547287, LOC102553760, LOC102555217, LOC102555644, LOC103690393, LOC103690914, LOC103693502, LOC108348215, LOC108348229, LOC108348302, LOC120093136, LOC120094815, LOC120094816, LOC120095871, LOC120098145, LOC120100761, LOC120101823, LOC134478814, LOC134478816, LOC134478825, LOC134478907, LOC134480434, LOC134480626, LOC134480627,
LOC134480797, LOC134483039, LOC134483081, LOC134484926, LOC134484927, LOC134484934, LOC134484937, LOC134485873, LOC134486049, LOC148004472, LOC257642, Lrif1, Lrrfip1, Lrrfip2, Mafa, Maff, Mafg, Mafk, Mbtd1, Med15, Med31, Meis2, Meis3, Meox1, Meox2,
Mga, Mideas, Mier2, Mier3, Mixl1, Mkx, Mllt10, Mllt6, Mn1, Mnx1, Morf4l1, Morf4l2, Mrgbp, Msl3l2, Msx1, Msx2, Msx3, Mta1, Mta2, Mta3, Mterf3, Mybbp1a, Mybl1, Mybl2, Mycl,
Mycn, Mycs, Myf5, Myf6, Myod1, Myog, Myrf, Myrfl, Mysm1, Myt1, Myt1l, Ncoa1, Ncoa3, Ncor2, Nelfe, Neurod1, Neurod2, Neurod4, Neurod6, Nfat5, Nfatc1, Nfatc2, Nfe2, Nfe2l1, Nfe2l3,
Nfia, Nfib, Nfic, Nfix, Nfkb1, Nfkbiz, Nfxl1, Nif3l1, Nkx1-1, Nkx1-2, Nkx2-3, Nkx2-4, Nkx2-6, Nkx2-8, Nkx3-1, Nkx3-2, Nkx6-1, Nkx6-2, Nkx6-3, Notch1, Notch2, Notch3, Notch4, Npas1, Npas2,
Npas3, Nr1h5, Nr2c1, Nr2c2, Nr2e1, Nr2e3, Nr2f1, Nr2f6, Nr3c2, Nr4a1, Nr4a3, Nr6a1, Obox1, Obox2, Obox2l2, Obox6l, Otp, Otx1, Pax1, Pax2, Pax3, Pax4, Pax6, Pax7, Pax9,
Pbx1, Pbx2, Pbx3, Pbx4, Phf20, Phox2a, Phox2b, Pknox1, Pknox2, Pogk, Pou2af1, Pou2af2, Pou2af3, Pou2f1, Pou2f3, Pou3f3, Pou3f4, Pou4f2, Pou4f3, Pou5f2, Pou6f1, Pou6f2, Ppard, Ppp1r13l, Prdm9,
Prop1, Prox1, Prox2, Prrx1, Prrx2, Pwp1, Rarg, Rax, Rbak, Rbm15, Rbm15b, Rbpj, Rbpjl, Rcor1, Rcor3, Recql5, Rel, Rela, Relb, Rere, Rex2, Rex2l1, Rex2l2, Rex2l4, Rex2l6,
Rfx1, Rfx2, Rfx5, Rfx6, Rfx7, Rfx8, RGD1564748, Rhoxf13, Rorb, Rorc, Rsl1, Runx2, Runx3, Rxrb, Rxrg, Sap130, Sap30bp, Sbno2, Scmh1, Scml2, Setd2, Setd7, Sfmbt1, Sfmbt2, Shox2,
Sim2, Sin3b, Six2, Six4, Six5, Smad1, Smad2, Smad4, Smad5, Smad6, Smad7, Smad9, Smarca2, Smarca4, Smarcc1, Smarcc2, Snapc4, Sohlh2, Sox1, Sox14, Sox3, Spdef, Spen, Spic, Ssx1,
Ssx2, St18, Stat1, Stat2, Stat4, Stat6, Sub1, Supt4h1, Taf15, Taf4, Taf4b, Tbr1, Tbx1, Tbx10, Tbx15, Tbx18, Tbx2, Tbx20, Tbx21, Tbx22, Tbx3, Tbx4, Tbx6, Tbxt, Tead2,
Tead3, Tead4, Tef, Terf1, Terf2, Tfap2b, Tfap2d, Tfap2e, Tfe3, Tfeb, Tgif1, Tgif2, Tgif2lx2, Thra, Thrb, Tle2, Tle4, Tle5, Tle6, Tle7, Tlx1, Tlx2, Tlx3, Tp53bp1, Tp63,
Tp73, Trerf1, Trps1, Tsg101, Uncx, Vax1, Vax2, Ventx, Vgll2, Vgll3, Vgll4, Vsx2, Wdr43, Yeats4, Zfhx2, Zfhx3, Zfhx4, Zfp1, Zfp1007l1, Zfp1007l2, Zfp105, Zfp108, Zfp11, Zfp110, Zfp111,
Zfp112, Zfp113, Zfp119bl, Zfp12, Zfp120, Zfp120l2, Zfp120l4, Zfp13, Zfp133, Zfp14, Zfp141, Zfp157, Zfp160, Zfp169, Zfp18, Zfp182, Zfp184, Zfp189, Zfp202, Zfp212, Zfp213, Zfp239l1, Zfp248, Zfp251, Zfp26,
Zfp263, Zfp266, Zfp267, Zfp27, Zfp28, Zfp286a, Zfp287, Zfp300, Zfp316, Zfp317, Zfp324, Zfp334, Zfp347, Zfp354a, Zfp354c, Zfp37, Zfp382, Zfp386, Zfp39, Zfp394, Zfp398, Zfp40, Zfp418l1, Zfp420, Zfp426,
Zfp445, Zfp446, Zfp455, Zfp455l1, Zfp458, Zfp46, Zfp472, Zfp473, Zfp483, Zfp496, Zfp502, Zfp51, Zfp51l1, Zfp52, Zfp523, Zfp53, Zfp534l1, Zfp534l2, Zfp54, Zfp551, Zfp560, Zfp563, Zfp568, Zfp57, Zfp58,
Zfp583, Zfp59, Zfp597, Zfp599, Zfp605, Zfp61, Zfp612, Zfp617, Zfp619, Zfp619l1, Zfp623, Zfp641, Zfp647, Zfp655, Zfp658, Zfp658l1, Zfp663, Zfp667, Zfp68, Zfp688, Zfp689, Zfp706, Zfp707, Zfp707l1, Zfp708,
Zfp709, Zfp709l1, Zfp709l2, Zfp711, Zfp712, Zfp715-ps1, Zfp717, Zfp729, Zfp729b, Zfp74, Zfp746, Zfp748, Zfp758, Zfp763, Zfp764, Zfp764l1, Zfp77, Zfp772, Zfp773-ps1, Zfp777, Zfp78, Zfp780b, Zfp786, Zfp790, Zfp790l2,
Zfp791, Zfp799, Zfp808l1, Zfp808l2, Zfp808l3, Zfp81, Zfp819, Zfp82, Zfp84, Zfp846, Zfp862, Zfp866, Zfp867, Zfp868, Zfp869, Zfp870, Zfp873, Zfp873l2, Zfp874b, Zfp878, Zfp879, Zfp9, Zfp90, Zfp92, Zfp933,
Zfp94, Zfp943, Zfp945, Zfp945l1, Zfp948, Zfp949, Zfp950l1, Zfp950l11, Zfp950l12, Zfp950l13, Zfp950l14, Zfp950l15, Zfp950l16, Zfp950l17, Zfp950l2, Zfp950l4, Zfp950l5, Zfp950l6, Zfp950l8, Zfp951, Zfp952, Zfp954, Zfp955a, Zfp955b, Zfp958,
Zfp964, Zfp972, Zfpl, Zfpl2, Zfx, Zfy1, Zglp1, Zik1, Zim1, Zkscan1, Zkscan2, Zkscan3, Zkscan5, Zkscan8, Zmynd8, Znf235, Znf354b, Znf431l1, Znf431l13, Znf431l14, Znf431l2, Znf431l4, Znf454, Znf57l, Znf624l,
Znf709l, Znf773, Znf780b, Znf8, Znf846

Genes annotated directly: involved in, IEA; IBA (22):
Hmga1 Zfp69 Zfp433l Vsx1 Crebl2 Zfp939 Gon4l Ccar1 Sbno1 Foxn3 Zfp282 Zfp418 Foxn2 Zfp120l1 Nfilz Sohlh1 Zfp431l10 Foxm1 Znf431l5 Zfp431l5 Nfil3 Zfp719

Genes annotated directly: acts upstream of or within, ISO (50):
- Med1 (mediator complex subunit 1)
- Creg1 (cellular repressor of E1A-stimulated genes 1)
- Hand2 (heart and neural crest derivatives expressed 2)
- Sumo1 (small ubiquitin-like modifier 1)
- Dach1 (dachshund family transcription factor 1)
- Mapk14 (mitogen activated protein kinase 14)
- Mnt (MAX network transcriptional repressor)
- Tmpo (thymopoietin)
- Nsmce3 (NSE3 component of SMC5/6 complex)
- Ascc1 (activating signal cointegrator 1 complex subunit 1)
- Csrnp1 (cysteine and serine rich nuclear protein 1)
- Klf9 (KLF transcription factor 9)
- Tcf3 (transcription factor 3)
- Mnat1 (MNAT1 component of CDK activating kinase)
- Zfp628 (zinc finger protein 628)
- Zmpste24 (zinc metallopeptidase STE24)
- Tcf4 (transcription factor 4)
- Neo1 (neogenin 1)
- Tcf7l2 (transcription factor 7 like 2)
- Zfp467 (zinc finger protein 467)
- Sox18 (SRY-box transcription factor 18)
- Wwtr1 (WW domain containing transcription regulator 1)
- Ndn (necdin, MAGE family member)
- Trrap (transformation/transcription domain-associated protein)
- Rnf141 (ring finger protein 141)
- Sox6 (SRY-box transcription factor 6)
- Ikzf1 (IKAROS family zinc finger 1)
- Shh (sonic hedgehog signaling molecule)
- Med23 (mediator complex subunit 23)
- Klf10 (KLF transcription factor 10)
- Keap1 (Kelch-like ECH-associated protein 1)
- Egr2 (early growth response 2)
- Dhrs7b (dehydrogenase/reductase 7B)
- Mapk8ip1 (mitogen-activated protein kinase 8 interacting protein 1)
- Dmd (dystrophin)
- Egr1 (early growth response 1)
- Mef2d (myocyte enhancer factor 2D)
- Mef2a (myocyte enhancer factor 2a)
- Musk (muscle associated receptor tyrosine kinase)
- Aebp2 (AE binding protein 2)
- Srebf2 (sterol regulatory element binding transcription factor 2)
- Gmcl1 (germ cell-less 1, spermatogenesis associated)
- Cks1b (CDC28 protein kinase regulatory subunit 1B)
- Ifng (interferon gamma)
- Hnf1a (HNF1 homeobox A)
- Ctcf (CCCTC-binding factor)
- Grhl1 (grainyhead-like transcription factor 1)
- Or7h7 (olfactory receptor family 7 subfamily H member 7)
- Klf12 (KLF transcription factor 12)
- Snai3 (snail family transcriptional repressor 3)

Genes annotated directly: involved in, IEA; ISO (62):
- Mier1 (MIER1 transcriptional regulator)
- Sertad3 (SERTA domain containing 3)
- Lhx3 (LIM homeobox 3)
- Tada3 (transcriptional adaptor 3)
- Dvl2 (dishevelled segment polarity protein 2)
- Rfx3 (regulatory factor X3)
- Smad3 (SMAD family member 3)
- Nanog (Nanog homeobox)
- Gli1 (GLI family zinc finger 1)
- Kat7 (lysine acetyltransferase 7)
- Yeats2 (YEATS domain containing 2)
- Lmx1b (LIM homeobox transcription factor 1 beta)
- Rarb (retinoic acid receptor, beta)
- Taf6l (TATA-box binding protein associated factor 6 like)
- Atf5 (activating transcription factor 5)
- Taf1d (TATA-box binding protein associated factor, RNA polymerase I subunit D)
- Brpf1 (bromodomain and PHD finger containing, 1)
- Pparg (peroxisome proliferator-activated receptor gamma)
- Sp3 (Sp3 transcription factor)
- Foxc1 (forkhead box C1)
- Pou1f1 (POU class 1 homeobox 1)
- Rb1 (RB transcriptional corepressor 1)
- Crx (cone-rod homeobox)
- Fzd7 (frizzled class receptor 7)
- Spty2d1 (SPT2 chromatin protein domain containing 1)
- Mbip (MAP3K12 binding inhibitory protein 1)
- Dvl1 (dishevelled segment polarity protein 1)
- Kat6a (lysine acetyltransferase 6A)
- Nfkb2 (nuclear factor kappa B subunit 2)
- Bptf (bromodomain PHD finger transcription factor)
- Rnf20 (ring finger protein 20)
- Msl3 (MSL complex subunit 3)
- Kat6b (lysine acetyltransferase 6B)
- Taf1c (TATA-box binding protein associated factor, RNA polymerase 1 subunit C)
- Aire (autoimmune regulator)
- Nr1i2 (nuclear receptor subfamily 1, group I, member 2)
- Ing5 (inhibitor of growth family, member 5)
- Fus (Fus RNA binding protein)
- Nfya (nuclear transcription factor Y subunit alpha)
- Sox17 (SRY-box transcription factor 17)
- Nkx2-5 (NK2 homeobox 5)
- Taf5l1 (TATA-box binding protein associated factor 5 like 1)
- Atf7 (activating transcription factor 7)
- E2f4 (E2F transcription factor 4)
- Smarca5 (SNF2 related chromatin remodeling ATPase 5)
- Pitx2 (paired-like homeodomain 2)
- Ern2 (endoplasmic reticulum to nucleus signaling 2)
- Nfyc (nuclear transcription factor Y subunit gamma)
- Mitf (melanocyte inducing transcription factor)
- Nr1h4 (nuclear receptor subfamily 1, group H, member 4)
- Klf1 (KLF transcription factor 1)
- Irf2 (interferon regulatory factor 2)
- Cxxc1 (CXXC finger protein 1)
- Sufu (SUFU negative regulator of hedgehog signaling)
- Zfp541 (zinc finger protein 541)
- Kat2a (lysine acetyltransferase 2A)
- Zzz3 (zinc finger, ZZ-type containing 3)
- Nfyb (nuclear transcription factor Y subunit beta)
- Foxo4 (forkhead box O4)
- Rps6ka5 (ribosomal protein S6 kinase A5)
- Taf1a (TATA-box binding protein associated factor, RNA polymerase I subunit A)
- Tgfbrap1 (transforming growth factor, beta receptor associated protein 1)

Genes annotated directly: acts upstream of or within, ISO | involved in, IEA (62):
- Pou4f1 (POU class 4 homeobox 1)
- Etv6 (ETS variant transcription factor 6)
- Dlx5 (distal-less homeobox 5)
- Nfatc3 (nuclear factor of activated T-cells 3)
- Foxo3 (forkhead box O3)
- Six1 (SIX homeobox 1)
- Tfap2c (transcription factor AP-2 gamma)
- Mef2b (myocyte enhancer factor 2B)
- Ebf4 (EBF transcription factor 4)
- Arnt2 (aryl hydrocarbon receptor nuclear translocator 2)
- Nr1d1 (nuclear receptor subfamily 1, group D, member 1)
- Spib (Spi-B transcription factor)
- Nfe2l2 (NFE2 like bZIP transcription factor 2)
- Esr1 (estrogen receptor 1)
- Srf (serum response factor)
- Tead1 (TEA domain transcription factor 1)
- Fli1 (Fli-1 proto-oncogene, ETS transcription factor)
- E2f7 (E2F transcription factor 7)
- Hnf4a (hepatocyte nuclear factor 4, alpha)
- Lbx1 (ladybird homeobox 1)
- Myb (MYB proto-oncogene, transcription factor)
- Nfatc4 (nuclear factor of activated T-cells 4)
- Tbx19 (T-box transcription factor 19)
- Nr1h2 (nuclear receptor subfamily 1, group H, member 2)
- Elk3 (ETS transcription factor ELK3)
- E2f3 (E2F transcription factor 3)
- Nr1i3 (nuclear receptor subfamily 1, group I, member 3)
- E2f2 (E2F transcription factor 2)
- Sin3a (SIN3 transcription regulator family member A)
- Creb1 (cAMP responsive element binding protein 1)
- Junb (JunB proto-oncogene, AP-1 transcription factor subunit)
- Ncoa2 (nuclear receptor coactivator 2)
- Nr4a2 (nuclear receptor subfamily 4, group A, member 2)
- Foxo1 (forkhead box O1)
- Ebf1 (EBF transcription factor 1)
- Sox21 (SRY-box transcription factor 21)
- Olig2 (oligodendrocyte transcription factor 2)
- Ar (androgen receptor)
- Rara (retinoic acid receptor, alpha)
- Pax5 (paired box 5)
- Nkx2-2 (NK2 homeobox 2)
- Nrl (neural retina leucine zipper)
- Fos (Fos proto-oncogene, AP-1 transcription factor subunit)
- Nr1h3 (nuclear receptor subfamily 1, group H, member 3)
- Jun (Jun proto-oncogene, AP-1 transcription factor subunit)
- Tfap2a (transcription factor AP-2 alpha)
- Nr1d2 (nuclear receptor subfamily 1, group D, member 2)
- Elk1 (ETS transcription factor ELK1)
- Vdr (vitamin D receptor)
- Meis1 (Meis homeobox 1)
- Runx1t1 (RUNX1 partner transcriptional co-repressor 1)
- Patz1 (POZ (BTB) and AT hook containing zinc finger 1)
- Elf3 (E74 like ETS transcription factor 3)
- Gata5 (GATA binding protein 5)
- Tle1 (TLE family member 1, transcriptional corepressor)
- Arid3a (AT-rich interaction domain 3A)
- Sim1 (SIM bHLH transcription factor 1)
- Bach2 (BACH transcriptional regulator 2)
- Maf (MAF bZIP transcription factor)
- Tbx5 (T-box transcription factor 5)
- Nr5a1 (nuclear receptor subfamily 5, group A, member 1)
- Tfdp2 (transcription factor Dp-2)

Genes annotated directly: involved in, IEA; ISS; ISO (9):
- Atf2 (activating transcription factor 2)
- Cebpb (CCAAT/enhancer binding protein beta)
- Esrra (estrogen related receptor, alpha)
- Esrrb (estrogen-related receptor beta)
- Esrrg (estrogen-related receptor gamma)
- Mafb (MAF bZIP transcription factor B)
- Nr5a2 (nuclear receptor subfamily 5, group A, member 2)
- Pitx3 (paired-like homeodomain 3)
- Stat3 (signal transducer and activator of transcription 3)

Genes annotated directly: involved in, IBA (79):
- Spin2b (spindlin family member 2B)
- Wwc3 (WWC family member 3)
- Apbb1 (amyloid beta precursor protein binding family B member 1)
- Prdm8 (PR/SET domain 8)
- Lin54 (lin-54 DREAM MuvB core complex component)
- Mlf1 (myeloid leukemia factor 1)
- Brca2 (BRCA2, DNA repair associated)
- Apbb3 (amyloid beta precursor protein binding family B member 3)
- Hcfc2 (host cell factor C2)
- LOC120097510 (spindlin-1-like)
- Tesmin (testis expressed metallothionein like protein)
- LOC100361636 (vasculin-like protein 1-like)
- Prmt5 (protein arginine methyltransferase 5)
- Zfp142 (zinc finger protein 142)
- Zup1 (zinc finger containing ubiquitin peptidase 1)
- ENSRNOG00000064787
- Zfp146 (zinc finger protein 146)
- Prmt1 (protein arginine methyltransferase 1)
- LOC134486244 (Y-linked testis-specific protein 1-like)
- Brd3 (bromodomain containing 3)
- LOC134486228 (Y-linked testis-specific protein 1-like)
- LOC120100784 (spindlin-1-like)
- Apbb2 (amyloid beta precursor protein binding family B member 2)
- Zfp507 (zinc finger protein 507)
- LOC120099686 (Y-linked testis-specific protein 1-like)
- Kmt2e (lysine methyltransferase 2E)
- Brd2 (bromodomain containing 2)
- Gzf1 (GDNF-inducible zinc finger protein 1)
- Prmt2 (protein arginine methyltransferase 2)
- Ssty1-ps5 (spermiogenesis specific transcript on the Y 1, pseudogene 5)
- Spin2bl1 (spindlin family member 2B like 1)
- LOC134486240 (Y-linked testis-specific protein 1-like)
- Prmt9 (protein arginine methyltransferase 9)
- Zfp488 (zinc finger protein 488)
- Zbtb11 (zinc finger and BTB domain containing 11)
- Sap30l (SAP30-like)
- Dpf1 (double PHD fingers 1)
- Zfat (zinc finger and AT hook domain containing)
- Thap7 (THAP domain containing 7)
- Actr5 (actin related protein 5)
- Gpbp1l1 (GC-rich promoter binding protein 1-like 1)
- Aff1 (ALF transcription elongation factor 1)
- LOC134484462 (Y-linked testis-specific protein 1-like)
- LOC134484366 (Y-linked testis-specific protein 1-like)
- Snai2 (snail family transcriptional repressor 2)
- Zfp335 (zinc finger protein 335)
- Zfp513 (zinc finger protein 513)
- Prmt7 (protein arginine methyltransferase 7)
- Atf7ip2 (activating transcription factor 7 interacting protein 2)
- LOC134486264 (Y-linked testis-specific protein 1-like)
- Pspc1 (paraspeckle component 1)
- Setd5 (SET domain containing 5)
- Nsd3 (nuclear receptor binding SET domain protein 3)
- Pbxip1 (PBX homeobox interacting protein 1)
- Actrt1 (actin-related protein T1)
- Yaf2 (YY1 associated factor 2)
- Wwc2 (WW and C2 domain containing 2)
- LOC134484320 (Y-linked testis-specific protein 1-like)
- Snai1 (snail family transcriptional repressor 1)
- Scrt1 (scratch family transcriptional repressor 1)
- Zfp664 (zinc finger protein 664)
- Gpbp1l2 (GC-rich promoter binding protein 1-like 2)
- Zfp143 (zinc finger protein 143)
- ENSRNOG00000068380
- LOC134486234 (Y-linked testis-specific protein 1-like)
- Ttn (titin)
- Nsd1 (nuclear receptor binding SET domain protein 1)
- Prmt3 (protein arginine methyltransferase 3)
- Nono (non-POU domain containing, octamer-binding)
- Dek (DEK proto-oncogene)
- Setbp1 (SET binding protein 1)
- Prmt6 (protein arginine methyltransferase 6)
- Zfp280b (zinc finger protein 280B)
- Bnc2 (basonuclin zinc finger protein 2)
- Sfpq (splicing factor proline and glutamine rich)
- LOC134486250 (Y-linked testis-specific protein 1-like)
- Plag1 (PLAG1 zinc finger)
- LOC134481126 (Y-linked testis-specific protein 1-like)
- Spin1 (spindlin 1)

Genes annotated directly: involved in, IEA; IBA; ISO (6):
- Ccar2 (cell cycle and apoptosis regulator 2)
- Foxn4 (forkhead box N4)
- Mycbp (Myc binding protein)
- Perm1 (PPARGC1 and ESRR induced regulator, muscle 1)
- Rsf1 (remodeling and spacing factor 1)
- Tcfl5 (transcription factor like 5)

Genes annotated directly: involved in, ISO (50):
Trip4 Jade1 Aff3 Utp4 Ifnk Hdac10 Tbp Tgfbr1 Tada2a Phb1 Zfp322a Usp13 Sgf29 Kat14 Rnf40 Nlk Taf1b Zfp326 Abcg4 Chek2 Celsr2 Igsf1 Meaf6 Eng Zfp219
Tcf7 Bmp2 Hinfp Zfp703 Acvrl1 Zscan21 Rest Dr1 Acvr2b Ppie Insr Sox4 Ybx1 Ing2 Acvr1b Thap1 Srrt Wdr5 Sox13 Rnf14 Ube2l3 Smarca1 Rnf6 Erc1 Zfp217

Genes annotated directly: acts upstream of or within, ISO | involved in, ISO (4):
Gli3, Mef2c, Satb1, Srebf1

Genes annotated directly: involved in, IBA; ISO (5):
Brdt Hcfc1 Mzf1 Rbbp4 Rbbp4l1

Genes annotated directly: acts upstream of or within, ISO | involved in, IEA; ISO (10):
Spi1 Runx1 Bach1 Tp53 Pml Nr3c1 Rora Tfdp1 Sox2 Pgr

Genes annotated directly: involved in, IBA; IEA (4):
Kdm5b, Zbtb4, Kdm5d, Zbtb38

Genes annotated directly: involved in, IBA; IEA; ISO (4):
- Ascc2 (activating signal cointegrator 1 complex subunit 2)
- Rbbp7 (RB binding protein 7, chromatin remodeling factor)
- Rps6ka4 (ribosomal protein S6 kinase A4)
- Ing4 (inhibitor of growth family, member 4)

Genes annotated directly: involved in, ISS; ISO (8):
Efemp1, Hint1, Hp1bp3, Lef1, Ogg1, Ppargc1b, Prkcq, Terf2ip

Shown not to apply (2):
Cebpg Zfp397
